Organism: Mus musculus
Source: Alliance of Genome Resources disease annotations
Evidence codes: IEA electronic annotation; TAS traceable author statement

Associated genes (153):
- Abat: implicated via orthology, IEA based on Abat (Rno)
- Adra2a: implicated via orthology, IEA based on Adra2a (Rno)
- Atp5pd: implicated via orthology, IEA based on Atp5pd (Rno)
- Avpr1b: implicated via orthology, IEA based on AVPR1B (Hsa), Avpr1b (Rno)
- Bax: marker via orthology, IEA based on Bax (Rno)
- Bcl2l1: marker via orthology, IEA based on Bcl2l1 (Rno)
- Bdnf: implicated via orthology, IEA based on Bdnf (Rno) | marker via orthology, IEA based on BDNF (Hsa), Bdnf (Rno)
- Becn1 (beclin 1, autophagy related): marker via orthology, IEA based on BECN1 (Hsa)
- Brsk1: implicated via orthology, IEA based on sad-1 (Cel)
- Brsk2: implicated via orthology, IEA based on sad-1 (Cel)
- Calhm2: implicated, TAS (Calhm2<em1Zyu>) PMID:37493186
- Cat: marker via orthology, IEA based on CAT (Hsa)
- Cdk5: implicated via orthology, IEA based on Cdk5 (Rno)
- Cdk5r1: marker via orthology, IEA based on Cdk5r1 (Rno)
- Chat: marker via orthology, IEA based on Chat (Rno)
- Chrm2: marker via orthology, IEA based on Chrm2 (Rno)
- Chrna3 (cholinergic receptor, nicotinic, alpha polypeptide 3): marker via orthology, IEA based on Chrna3 (Rno)
- Chrnb3: implicated via orthology, IEA based on CHRNB3 (Hsa) | marker via orthology, IEA based on Chrnb3 (Rno)
- Chrnb4: marker via orthology, IEA based on Chrnb4 (Rno)
- Cplx1: implicated via orthology, IEA based on cpx-1 (Cel)
- Cplx2: implicated via orthology, IEA based on cpx-1 (Cel)
- Cplx3: implicated via orthology, IEA based on cpx-1 (Cel)
- Cplx4: implicated via orthology, IEA based on cpx-1 (Cel)
- Creb1: marker via orthology, IEA based on Creb1 (Rno)
- Crh: marker via orthology, IEA based on Crh (Rno)
- Crhbp: marker via orthology, IEA based on Crhbp (Rno) | implicated via orthology, IEA based on CRHBP (Hsa)
- Crhr1: marker via orthology, IEA based on Crhr1 (Rno)
- Crhr2: marker via orthology, IEA based on Crhr2 (Rno)
- Crp: marker via orthology, IEA based on CRP (Hsa)
- Cyp1a2: marker via orthology, IEA based on Cyp1a2 (Rno)
- Cyp2b10: marker via orthology, IEA based on Cyp2b1 (Rno)
- Cyp2d10 (cytochrome P450, family 2, subfamily d, polypeptide 10): marker via orthology, IEA based on Cyp2d1 (Rno)
- Cyp2d11: marker via orthology, IEA based on Cyp2d1 (Rno)
- Cyp2d12: marker via orthology, IEA based on Cyp2d1 (Rno)
- Cyp2d34: marker via orthology, IEA based on Cyp2d1 (Rno)
- Cyp2d9: marker via orthology, IEA based on Cyp2d1 (Rno)
- Cyp2e1: marker via orthology, IEA based on Cyp2e1 (Rno)
- Cyp3a11: marker via orthology, IEA based on Cyp3a23-3a1 (Rno)
- Cyp3a16: marker via orthology, IEA based on Cyp3a23-3a1 (Rno)
- Cyp3a41a: marker via orthology, IEA based on Cyp3a23-3a1 (Rno)
- Cyp3a41b (cytochrome P450, family 3, subfamily a, polypeptide 41B): marker via orthology, IEA based on Cyp3a23-3a1 (Rno)
- Cyp3a44: marker via orthology, IEA based on Cyp3a23-3a1 (Rno)
- Dbh: marker via orthology, IEA based on Dbh (Rno)
- Dcc: implicated via orthology, IEA based on unc-40 (Cel)
- Drd1: implicated via orthology, IEA based on Dop1R1 (Dme) | marker via orthology, IEA based on Drd1 (Rno)
- Drd2: marker via orthology, IEA based on Drd2 (Rno) | implicated via orthology, IEA based on DRD2 (Hsa)
- Drd5: implicated via orthology, IEA based on Dop1R1 (Dme)
- Esr2: implicated via orthology, IEA based on Esr2 (Rno)
- Fadd: marker via orthology, IEA based on Fadd (Rno)
- Fos: marker via orthology, IEA based on Fos (Rno)
- Fosb: marker via orthology, IEA based on FOSB (Hsa)
- Gabra5: implicated via orthology, IEA based on GABRA5 (Hsa)
- Gabrb1: implicated via orthology, IEA based on GABRB1 (Hsa)
- Galnt10: implicated via orthology, IEA based on gly-10 (Cel)
- Galntl6: implicated via orthology, IEA based on gly-10 (Cel)
- Gata1: marker via orthology, IEA based on Gata1 (Rno) | implicated via orthology, IEA based on GATA1 (Hsa)
- Gata2 (GATA binding protein 2): implicated via orthology, IEA based on GATA2 (Hsa)
- Gdnf: implicated via orthology, IEA based on GDNF (Hsa)
- Gnb3: implicated via orthology, IEA based on GNB3 (Hsa)
- Gpm6a: implicated via orthology, IEA based on nmgp-1 (Cel)
- Gpm6b: implicated via orthology, IEA based on nmgp-1 (Cel)
- Gpx1: implicated via orthology, IEA based on GPX1 (Hsa)
- Gpx3: marker via orthology, IEA based on Gpx3 (Rno)
- Gria1: implicated via orthology, IEA based on glr-1 (Cel)
- Gria2: implicated via orthology, IEA based on glr-1 (Cel)
- Gria3: implicated via orthology, IEA based on glr-1 (Cel)
- Gria4 (glutamate receptor, ionotropic, AMPA4 (alpha 4)): implicated via orthology, IEA based on glr-1 (Cel)
- Grik2: implicated via orthology, IEA based on glr-1 (Cel)
- Grik3: implicated via orthology, IEA based on glr-1 (Cel)
- Gsk3b: marker via orthology, IEA based on Gsk3b (Rno)
- Hdac5: marker via orthology, IEA based on Hdac5 (Rno)
- Hipk1: implicated via orthology, IEA based on hpk-1 (Cel)
- Hipk2: implicated via orthology, IEA based on hpk-1 (Cel)
- Hipk3: implicated via orthology, IEA based on hpk-1 (Cel)
- Hipk4: implicated via orthology, IEA based on hpk-1 (Cel)
- Htr1a: implicated via orthology, IEA based on HTR1A (Hsa)
- Htr2a: marker via orthology, IEA based on Htr2a (Rno)
- Htr3b: implicated via orthology, IEA based on HTR3B (Hsa)
- Igf1: marker via orthology, IEA based on IGF1 (Hsa)
- Igsf9: implicated via orthology, IEA based on igcm-2 (Cel)
- Igsf9b: implicated via orthology, IEA based on igcm-2 (Cel)
- Il1b: marker via orthology, IEA based on IL1B (Hsa), Il1b (Rno)
- Il1rn (interleukin 1 receptor antagonist): implicated via orthology, IEA based on IL1RN (Hsa)
- Il6: implicated via orthology, IEA based on IL6 (Hsa) | marker via orthology, IEA based on IL6 (Hsa), Il6 (Rno)
- Il6ra: marker via orthology, IEA based on Il6r (Rno)
- Jun: marker via orthology, IEA based on Jun (Rno)
- Kmo: marker via orthology, IEA based on Kmo (Rno)
- L1cam: marker via orthology, IEA based on L1cam (Rno)
- Lhx2 (LIM homeobox protein 2): implicated via orthology, IEA based on ttx-3 (Cel)
- Lhx6: implicated via orthology, IEA based on lim-4 (Cel)
- Lhx8: implicated via orthology, IEA based on lim-4 (Cel)
- Lhx9: implicated via orthology, IEA based on ttx-3 (Cel)
- Mapk1: marker via orthology, IEA based on MAPK1 (Hsa)
- Mc4r: implicated via orthology, IEA based on Mc4r (Rno)
- Mfn2: marker via orthology, IEA based on Mfn2 (Rno)
- Ncam1: marker via orthology, IEA based on Ncam1 (Rno)
- Ndufb7 (NADH:ubiquinone oxidoreductase subunit B7): marker via orthology, IEA based on Ndufb7 (Rno)
- Nefl (neurofilament, light polypeptide): marker via orthology, IEA based on Nefl (Rno)
- Neo1: implicated via orthology, IEA based on unc-40 (Cel)
- Ngf: marker via orthology, IEA based on Ngf (Rno)
- Ngfr: implicated via orthology, IEA based on NGFR (Hsa)
- Nos1: implicated via orthology, IEA based on Nos1 (Rno)
- Nos1ap: implicated via orthology, IEA based on Nos1ap (Rno)
- Nppc (natriuretic peptide type C): implicated via orthology, IEA based on NPPC (Hsa)
- Npy: marker via orthology, IEA based on Npy (Rno) | implicated via orthology, IEA based on NPY (Hsa), Npy (Rno)
- Npy1r: implicated via orthology, IEA based on Npy1r (Rno)
- Nqo1: marker via orthology, IEA based on Nqo1 (Rno)
- Nr3c1: marker via orthology, IEA based on Nr3c1 (Rno) | implicated via orthology, IEA based on Nr3c1 (Rno), nr3c1 (Dre)
- Ntrk2: marker via orthology, IEA based on Ntrk2 (Rno)
- Nts (neurotensin): implicated via orthology, IEA based on NTS (Hsa)
- Oprk1: implicated via orthology, IEA based on OPRK1 (Hsa)
- Oprm1: implicated via orthology, IEA based on OPRM1 (Hsa)
- Oxtr: implicated via orthology, IEA based on OXTR (Hsa)
- Panx1 (pannexin 1): implicated via orthology, IEA based on PANX1 (Hsa)
- Pawr (pro-apoptotic WT1 regulator): marker via orthology, IEA based on Pawr (Rno)
- Pde4a: implicated via orthology, IEA based on pde-4 (Cel)
- Pde4b: implicated via orthology, IEA based on pde-4 (Cel)
- Pde4c: implicated via orthology, IEA based on pde-4 (Cel)
- Pde4d: implicated via orthology, IEA based on Pde4d (Rno), pde-4 (Cel)
- Pdpk1: implicated via orthology, IEA based on pdk-1 (Cel)
- Pdyn: implicated via orthology, IEA based on Pdyn (Rno)
- Pla2g2a: marker via orthology, IEA based on PLA2G2A (Hsa)
- Plp1: implicated via orthology, IEA based on nmgp-1 (Cel)
- Ppp1r1b (protein phosphatase 1, regulatory inhibitor subunit 1B): implicated via orthology, IEA based on Ppp1r1b (Rno)
- Prep: marker via orthology, IEA based on Prep (Rno)
- Prl: marker via orthology, IEA based on PRL (Hsa)
- Rbfox1: implicated via orthology, IEA based on fox-1 (Cel)
- Rbfox2: implicated via orthology, IEA based on fox-1 (Cel)
- Rbfox3: implicated via orthology, IEA based on fox-1 (Cel)
- Ren1: marker via orthology, IEA based on REN (Hsa)
- Ren2: marker via orthology, IEA based on REN (Hsa)
- Rgs6: implicated via orthology, IEA based on egl-10 (Cel)
- Rgs7: implicated via orthology, IEA based on egl-10 (Cel)
- Rnf103: implicated via orthology, IEA based on Rnf103 (Rno)
- S100a10: marker via orthology, IEA based on S100a10 (Rno)
- S100b (S100 protein, beta polypeptide, neural): marker via orthology, IEA based on S100b (Rno)
- Serpine1: implicated via orthology, IEA based on Serpine1 (Rno)
- Slc35d1: implicated via orthology, IEA based on sqv-7 (Cel)
- Slc35d2: implicated via orthology, IEA based on sqv-7 (Cel)
- Slc5a7: implicated via orthology, IEA based on SLC5A7 (Hsa)
- Slc6a2: marker via orthology, IEA based on Slc6a2 (Rno)
- Slc6a4: implicated via orthology, IEA based on SLC6A4 (Hsa); IEA based on SLC6A4 (Hsa), SerT (Dme), Slc6a4 (Rno)
- Snca: marker via orthology, IEA based on SNCA (Hsa), Snca (Rno)
- Sncg: marker via orthology, IEA based on Sncg (Rno)
- Stk33: implicated via orthology, IEA based on STK33 (Hsa)
- Tbx2: implicated via orthology, IEA based on tbx-2 (Cel)
- Tbx3: implicated via orthology, IEA based on tbx-2 (Cel)
- Th (tyrosine hydroxylase): marker via orthology, IEA based on Th (Rno)
- Tph1: marker via orthology, IEA based on Tph1 (Rno) | implicated via orthology, IEA based on TPH1 (Hsa)
- Tph2: marker via orthology, IEA based on Tph2 (Rno)
- Trem1: marker via orthology, IEA based on Trem1 (Rno)
- Uqcrb: marker via orthology, IEA based on Uqcrb (Rno)
- Xirp2: implicated via orthology, IEA based on XIRP2 (Hsa)

Further genes annotated to more specific terms (43):
Adcy3, Adcy7, Apoa1, Apoa4, Arrb1, Atosb, Ca1, Cadm1, Calm2, Cntnap2, Crtc1, Ctnnd2, Cyp2d22, Cyp2d26, Cyp2d40, Dgka, Disc1, Dusp1, Eif4b, Fkbp5, Foxp2, Gabrd, Hap1, Hspa1a, Hspa1l,
Htr1b, Htr2c, Il10, Il3, Il5, Lbp, Marcks, Mc1r, Med12, Morc1, Npy2r, Nrg1, Psme1, Pten, Raph1, Syn1, Tent5a, Tlr7

Disease: depressive disorder
A mood disorder characterized by persistent sadness, emptiness, or irritability and decreased ability to function.
Identifier: DOID:1596
Synonyms: depression; depressive disorders; depressive neuroses; depressive neurosis; depressive syndrome; depressivity
Parent terms: is a mood disorder
Child terms with annotated genes: major depressive disorder (63)
